NURSA Protein-Protein Interactions
Organism: Homo sapiens
Source: Harmonizome
Protein-protein interactions inferred from membership in complexes

HMG20B: KDM1A, PHF21A, GSE1, HMG20A, RCOR1, RCOR3
  high mobility group 20B.  (NCBI Entrez Gene Database, 10362)
KIAA1429: PDK3, CBLL1, ZC3H13, SHMT1
  KIAA1429.  (NCBI Entrez Gene Database, 25962)
KIAA1468: EIF3L, RBP7, FBXO11, ERC1, FN1, NSUN5P1
  KIAA1468.  (NCBI Entrez Gene Database, 57614)
GOLGB1: RLF, ACTB, CA9, STK17A, TUBB2B
  golgin B1.  (NCBI Entrez Gene Database, 2804)
XXYLT1: RTF2, RAB5C, H4C1, HS3ST3A1, PFAS
  xyloside xylosyltransferase 1.  (NCBI Entrez Gene Database, 152002)
ANKRD52: ANKRD28, PPP6C, PPP6R3
  ankyrin repeat domain 52.  (NCBI Entrez Gene Database, 283373)
HOOK2: FHIP2A
  hook microtubule-tethering protein 2. Hook proteins are cytosolic coiled-coil proteins that contain conserved N-terminal domains, which attach to microtubules, and more divergent C-terminal domains, which mediate binding to organelles. The Drosophila Hook protein is a component of the endocytic compartment.[supplied by OMIM, Apr 2004] (NCBI Entrez Gene Database, 29911)
DYNC1LI1: DYNC1H1
  dynein, cytoplasmic 1, light intermediate chain 1.  (NCBI Entrez Gene Database, 51143)
HMG20A: HMG20B, KDM1A, GSE1
  high mobility group 20A.  (NCBI Entrez Gene Database, 10363)
ZC3H11A: KIF20A
  zinc finger CCCH-type containing 11A.  (NCBI Entrez Gene Database, 9877)
MRGBP: EP400, BRD8, TRRAP, ARCN1, YEATS4
  MRG/MORF4L binding protein.  (NCBI Entrez Gene Database, 55257)
HMGXB4: TRIM39
  HMG box domain containing 4. High mobility group (HMG) proteins are nonhistone chromosomal proteins. See HMG2 (MIM 163906) for additional information on HMG proteins.[supplied by OMIM, Nov 2010] (NCBI Entrez Gene Database, 10042)
ZFYVE19: LGALS3
  zinc finger, FYVE domain containing 19.  (NCBI Entrez Gene Database, 84936)
UBL4A: BAG6, GET4
  ubiquitin-like 4A.  (NCBI Entrez Gene Database, 8266)
RPAP3: URI1
  RNA polymerase II associated protein 3. This gene encodes an RNA polymerase II-associated protein. The encoded protein may function in transcriptional regulation and may also regulate apoptosis. Alternatively spliced transcript variants have been described. [provided by RefSeq, Mar 2009] (NCBI Entrez Gene Database, 79657)
CAPZA1: CAPZB, CD2AP, CAPZA2, SH3KBP1
  capping protein (actin filament) muscle Z-line, alpha 1. CAPZA1 is a member of the F-actin capping protein alpha subunit family. This gene encodes the alpha subunit of the barbed-end actin binding protein. The protein regulates growth of the actin filament by capping the barbed end of growing actin filaments. [provided by RefSeq, Jul 2008] (NCBI Entrez Gene Database, 829)
DNAJC5B: MAP4K4
  DnaJ (Hsp40) homolog, subfamily C, member 5 beta.  (NCBI Entrez Gene Database, 85479)
PDPK1: SSBP4, NAIF1, PDZD2, NHSL1
  3-phosphoinositide dependent protein kinase 1.  (NCBI Entrez Gene Database, 5170)
BANP: PTBP2, HSPA4L, XPO4, CEP97
  BTG3 associated nuclear protein. This gene encodes a protein that binds to matrix attachment regions. The protein forms a complex with p53 and negatively regulates p53 transcription, and functions as a tumor suppressor and cell cycle regulator. Multiple transcript variants encoding different isoforms have been found for this gene. [provided by RefSeq, Mar 2010] (NCBI Entrez Gene Database, 54971)
USP34: KIF13A, VWA8, DIAPH1, THEMIS, ARMC7
  ubiquitin specific peptidase 34.  (NCBI Entrez Gene Database, 9736)
DNAJB1: DNAJB4
  DnaJ (Hsp40) homolog, subfamily B, member 1.  (NCBI Entrez Gene Database, 3337)
ZCCHC8: RBM7, MTREX
  zinc finger, CCHC domain containing 8.  (NCBI Entrez Gene Database, 55596)
TRMT112: PTBP2, P3H1, METTL5
  tRNA methyltransferase 11-2 homolog (S. cerevisiae).  (NCBI Entrez Gene Database, 51504)
CEP152: OPRPN, TANC2, RBPMS
  centrosomal protein 152kDa. This gene encodes a protein that is thought to be involved with centrosome function. Mutations in this gene have been associated with primary microcephaly (MCPH4). Alternative splicing results in multiple transcript variants. [provided by RefSeq, Aug 2010] (NCBI Entrez Gene Database, 22995)
WDR91: CPD
  WD repeat domain 91.  (NCBI Entrez Gene Database, 29062)
RANBP10: GID8, RANBP9, ARMC8, WDR26
  RAN binding protein 10.  (NCBI Entrez Gene Database, 57610)
SEPT10: SEPTIN8, SEPTIN6, SEPTIN7
  septin 10. This gene encodes a member of the septin family of cytoskeletal proteins with GTPase activity. This protein localizes to the cytoplasm and nucleus and displays GTP-binding and GTPase activity. A pseudogene for this gene is located on chromosome 8. Alternative splicing results in multiple transcript variants. [provided by RefSeq, Apr 2012] (NCBI Entrez Gene Database, 151011)
CCDC18: PHF10, ATXN1L, PLOD1, COLGALT1, AHNAK
  coiled-coil domain containing 18.  (NCBI Entrez Gene Database, 343099)
DNAH7: LIMS2, GEMIN4, DDX20
  dynein, axonemal, heavy chain 7. DNAH7 is a component of the inner dynein arm of ciliary axonemes (Zhang et al., 2002 [PubMed 11877439]).[supplied by OMIM, Mar 2008] (NCBI Entrez Gene Database, 56171)
NRBP1: TSC22D4
  nuclear receptor binding protein 1.  (NCBI Entrez Gene Database, 29959)
